Disease: Healing ulcer
Species: Homo sapiens
Database: DisGeNET, all sources
UMLS: C0333293
Class: Acquired Abnormality

Score below 0.1, mostly text-mined (43):
VEGFA HGF PTGS2 CYP2C19 EGF MMP9 MT-CO2 TNF MTCO2P12 MMP2 MUC5AC NFE2L2 TGFB1 ACTB CTNNB1 DPP4 DRD2 DRD3 EGFR FGF2 FGF4 FGF13 GAST GH1 HFE
HIF1A IL1B CXCR2 IL11 KDR LEP MET MMP7 MPO PCNA PTGER2 EZR CXCR4 NOS1AP SPAG11B PDGFC MIR217 SPAG11A
